Gene set: regulation of peptidyl-lysine acetylation
Species: Homo sapiens
Database: Harmonizome dataset GO Biological Process Annotations 2023
Description: Any process that modulates the frequency, rate or extent of peptidyl-lysine acetylation. (Gene Ontology, GO_2000756)
Link: http://amigo.geneontology.org/amigo/term/GO_2000756
Set type: biological process
Association: gene-biological process associations from curated gene annotations
Measurement: association by literature curation

Genes (11):
- DIP2B (DIP2 acetate--CoA ligase B (putative))
- MYOCD (myocardin)
- PRKAA1 (protein kinase AMP-activated catalytic subunit alpha 1)
- FLCN (folliculin)
- NFYB (nuclear transcription factor Y subunit beta)
- KLF15 (KLF transcription factor 15)
- NFYC (nuclear transcription factor Y subunit gamma)
- PRKAA2 (protein kinase AMP-activated catalytic subunit alpha 2)
- NFYA (nuclear transcription factor Y subunit alpha)
- DIP2A (DIP2 acetate--CoA ligase A)
- SIRT1 (sirtuin 1)
